Aspergillus flavus NRRL3357: curated Gene Ontology annotations
Source: UniProt-GOA
Evidence codes: EXP inferred from experiment; IDA direct assay; IMP mutant phenotype; ISS sequence or structural similarity; TAS traceable author statement

cytoplasm (cellular component, GO:0005737)
- ptc2 (Protein phosphatase 2C homolog 2): located in, IDA PMID:37754565
- hulA (Probable E3 ubiquitin-protein ligase hulA): located in, ISS
- ptc1 (Protein phosphatase 2C homolog 1): located in, IDA PMID:37754565
- velB (Velvet complex subunit B): located in, ISS
- veA (Developmental and secondary metabolism regulator veA): located in, ISS
- yap1 (AP-1-like transcription factor yap1): located in, ISS
- flvG (Decarboxylase flvG): located in, ISS

cytosol (cellular component, GO:0005829)
- pgk1 (Phosphoglycerate kinase): located in, IDA PMID:37754565

extracellular region (cellular component, GO:0005576)
- pgxB (Probable exopolygalacturonase B): located in, ISS
- plyA (Probable pectate lyase A): located in, ISS
- AFLA_039350 (Probable cutinase 1): located in, ISS
- pgaX (Probable exopolygalacturonase X): located in, ISS
- pgxC (Probable exopolygalacturonase C): located in, ISS
- abfA (Probable alpha-L-arabinofuranosidase A): located in, ISS
- eglD (AA9 family lytic polysaccharide monooxygenase A): located in, ISS
- galA (Probable arabinogalactan endo-beta-1,4-galactanase A): located in, ISS
- AFLA_044870 (Probable cutinase 2): located in, ISS
- pgaI (Probable endopolygalacturonase I): located in, ISS
- pgaB (Probable endopolygalacturonase B): located in, ISS
- xynF1 (Probable endo-1,4-beta-xylanase F1): located in, ISS
- ecm14 (Inactive metallocarboxypeptidase ecm14): located in, ISS
- pepA (Aspergillopepsin-1): located in, ISS
- abfB (Probable alpha-L-arabinofuranosidase B): located in, ISS
- pgaD (Probable endopolygalacturonase D): located in, ISS
- xynF3 (Probable endo-1,4-beta-xylanase F3): located in, ISS
- AFLA_072700 (Probable cutinase 1): located in, ISS
- xlnB (Probable endo-1,4-beta-xylanase B): located in, ISS

mitochondrial matrix (cellular component, GO:0005759)
- AFLA_051990 (Succinate dehydrogenase assembly factor 2, mitochondrial): located in, ISS

mitochondrion (cellular component, GO:0005739)
- pgk1: located in, IDA PMID:37754565

nucleus (cellular component, GO:0005634)
- stuA (Cell pattern formation-associated protein stuA): located in, ISS
- ptc2: located in, IDA PMID:37754565
- aflS (Aflatoxin cluster transcriptional coactivator aflS): located in, EXP PMID:38829003
- laeA (Secondary metabolism regulator laeA): located in, ISS
- ptc1: located in, IDA PMID:37754565
- velB: located in, ISS
- veA: located in, ISS
- aflR (Aflatoxin biosynthesis regulatory protein): located in, EXP PMID:38829003
- yap1: located in, ISS
- gcnE (Histone acetyltransferase gcnE): located in, ISS

vacuolar membrane (cellular component, GO:0005774)
- AFLA_049970 (Vacuolar membrane protease): located in, ISS

vacuole (cellular component, GO:0005773)
- ecm14: located in, ISS

arabinose metabolic process (biological process, GO:0019566)
- abfA: involved in, ISS
- abfB: involved in, ISS

carbon catabolite repression of transcription (biological process, GO:0045013)
- creB (Probable ubiquitin carboxyl-terminal hydrolase creB): involved in, ISS
- creC (Probable catabolite repression protein creC): involved in, ISS

iron-sulfur cluster assembly (biological process, GO:0016226)
- nar1 (Cytosolic Fe-S cluster assembly factor nar1): involved in, ISS

mitochondrial electron transport, succinate to ubiquinone (biological process, GO:0006121)
- AFLA_051990: involved in, ISS

negative regulation of protein localization to mitochondrion (biological process, GO:1903748)
- ptc2: involved in, IMP (has input UniProtKB:A0A7G5KET3) PMID:37754565
- ptc1: involved in, IMP (has input UniProtKB:A0A7G5KET3) PMID:37754565

negative regulation of pyruvate decarboxylation to acetyl-CoA (biological process, GO:0160218)
- pgk1: involved in, IMP PMID:37754565

pectin catabolic process (biological process, GO:0045490)
- pgxB: involved in, ISS
- plyA: involved in, ISS
- pgaX: involved in, ISS
- pgxC: involved in, ISS
- pelA (Probable pectin lyase A): involved in, ISS
- rhgA (Probable rhamnogalacturonase A): involved in, ISS
- pelD (Probable pectin lyase D): involved in, ISS
- galA: involved in, ISS
- pgaI: involved in, ISS
- pgaB: involved in, ISS
- pelF (Probable pectin lyase F): involved in, ISS
- pgaD: involved in, ISS

positive regulation of DNA-templated transcription (biological process, GO:0045893)
- xlnR (Xylanolytic transcriptional activator xlnR): involved in, ISS

protein-FAD linkage (biological process, GO:0018293)
- AFLA_051990: involved in, ISS

regulation of protein ubiquitination (biological process, GO:0031396)
- creD (Probable HECT-type ubiquitin ligase-interacting protein creD): involved in, ISS

response to unfolded protein (biological process, GO:0006986)
- F9C07_2937 (Endoplasmic reticulum chaperone BIP): involved in, ISS PMID:9370263

ubiquitin-dependent protein catabolic process (biological process, GO:0006511)
- creB: involved in, ISS

xylan catabolic process (biological process, GO:0045493)
- xlnA (Probable endo-1,4-beta-xylanase A): involved in, ISS
- xynF1: involved in, ISS
- xlnR: involved in, ISS
- xynF3: involved in, ISS
- xlnB: involved in, ISS

NADPH dehydrogenase activity (molecular function, GO:0003959)
- afvA (NADPH dehydrogenase afvA): enables, ISS

alcohol dehydrogenase (NAD+) activity (molecular function, GO:0004022)
- adhB (Zinc-type alcohol dehydrogenase B): enables, ISS

alpha-L-arabinofuranosidase activity (molecular function, GO:0046556)
- abfA: enables, ISS
- abfB: enables, ISS

arabinogalactan endo-1,4-beta-galactosidase activity (molecular function, GO:0031218)
- galA: enables, ISS

beta-cyclopiazonate dehydrogenase activity (molecular function, GO:0050448)
- cpaO (Beta-cyclopiazonate dehydrogenase): enables, EXP PMID:19410456; enables, EXP PMID:19663400

cutinase activity (molecular function, GO:0050525)
- AFLA_039350: enables, ISS
- AFLA_044870: enables, ISS
- AFLA_072700: enables, ISS

cysteine-type deubiquitinase activity (molecular function, GO:0004843)
- creB: enables, ISS

endo-1,4-beta-xylanase activity (molecular function, GO:0031176)
- xlnA: enables, ISS
- xynF1: enables, ISS
- xynF3: enables, ISS
- xlnB: enables, ISS

feruloyl esterase activity (molecular function, GO:0030600)
- faeB-2 (Probable feruloyl esterase B-2): enables, ISS
- faeB-1 (Probable feruloyl esterase B-1): enables, ISS

galacturan 1,4-alpha-galacturonidase activity (molecular function, GO:0047911)
- pgaI: enables, ISS

glucan exo-1,3-beta-glucosidase activity (molecular function, GO:0004338)
- exgA (Probable glucan 1,3-beta-glucosidase A): enables, ISS
- exgD (Probable glucan 1,3-beta-glucosidase D): enables, ISS

glutathione gamma-glutamate hydrolase (molecular function, GO:0036374)
- ustH (Glutathione hydrolase): enables, ISS

iron-sulfur cluster binding (molecular function, GO:0051536)
- nar1: enables, ISS

mannosyl-oligosaccharide 1,2-alpha-mannosidase activity (molecular function, GO:0004571)
- mns1B (Probable mannosyl-oligosaccharide alpha-1,2-mannosidase 1B): enables, ISS

metallocarboxypeptidase activity (molecular function, GO:0004181)
- ecm14: NOT enables, ISS

pectate lyase activity (molecular function, GO:0030570)
- plyA: enables, ISS

pectin lyase activity (molecular function, GO:0047490)
- pelA: enables, ISS
- pelD: enables, ISS
- pelF: enables, ISS

phosphoglycerate kinase activity (molecular function, GO:0004618)
- pgk1: enables, ISS

polygalacturonase activity (molecular function, GO:0004650)
- pgxB: enables, ISS
- pgaX: enables, ISS
- pgxC: enables, ISS
- pgaI: enables, ISS
- pgaB: enables, ISS
- pgaD: enables, ISS

protein serine/threonine phosphatase activity (molecular function, GO:0004722)
- ptc2: enables, IDA (has input UniProtKB:A0A7G5KET3) PMID:37754565
- ptc1: enables, IDA (has input UniProtKB:A0A7G5KET3) PMID:37754565

protein-lysine-acetyltransferase activity (molecular function, GO:0061733)
- gcnE: enables, EXP PMID:39601562

rhamnogalacturonan alpha-L-rhamnopyranosyl-(1->4)-alpha-D-galactopyranosyluronide lyase activity (molecular function, GO:0046576)
- rhgA: enables, ISS

sphingomyelin phosphodiesterase D activity (molecular function, GO:0050290)
- AFLA_004420 (Sphingomyelinase D): enables, EXP PMID:24223912

sterol 14-demethylase activity (molecular function, GO:0008398)
- cyp51A (Sterol 14-alpha demethylase): enables, TAS PMID:22314539
- cyp51B (Sterol 14-alpha demethylase): enables, TAS PMID:22314539
- cyp51c (Sterol 14-alpha demethylase): enables, TAS PMID:22314539

tyrosinase activity (molecular function, GO:0004503)
- ustQ (Tyrosinase ustQ): enables, ISS
